GO term: enamel mineralization
Species: Sus scrofa
Database: Gene Ontology annotations
Description: The process in which calcium salts, mainly carbonated hydroxyapatite, are deposited in tooth enamel.
Identifier: GO:0070166
Parent terms: is a tooth mineralization; part of amelogenesis
Aspect: biological process
Evidence codes: IBA biological aspect of ancestor; IEA electronic annotation; IMP mutant phenotype

Genes annotated directly (3):
- FAM20A (FAM20A golgi associated secretory pathway pseudokinase): involved in, IBA; IEA
- AMELX (amelogenin X-linked): involved in, IMP PMID:21653221; IBA
- FAM20C (FAM20C golgi associated secretory pathway kinase): involved in, IBA
